iModulon: NtrC-1 iModulon
Species: Escherichia coli K-12 MG1655
Database: iModulonDB, dataset precise815
Regulator: RpoN and NtrC
Category: Nitrogen Metabolism
Overlap with the known regulon: precision 86%, recall 35%
Method: independent component analysis of an RNA expression compendium
Expression variance explained: 0.23%

Member genes:
- glnQ (b0809): L-glutamine ABC transporter ATP binding subunit [Amino acid transport and metabolism]
- glnP (b0810): L-glutamine ABC transporter membrane subunit [Inorganic ion transport and metabolism]
- glnH (b0811): L-glutamine ABC transporter periplasmic binding protein [Amino acid transport and metabolism]
- asnA (b3744): asparagine synthetase A [Nucleotide transport and metabolism]
- ntrC (b3868): DNA-binding transcriptional dual regulator NtrC [Signal transduction mechanisms]
- glnL (b3869): sensory histidine kinase NtrB [Nucleotide transport and metabolism]
- glnA (b3870): glutamine synthetase [Nucleotide transport and metabolism]
